Curated Gene Ontology annotations of one organism
Evidence codes: ISS sequence or structural similarity

cytoplasm (cellular component, GO:0005737)
- FE772_23055 (Gasdermin bGSDM): located in, ISS

plasma membrane (cellular component, GO:0005886)
- FE772_23055: located in, ISS

Organism: Lysobacter enzymogenes
